# 4-(thiazol-5-yl)-pyrimidine derivative 2

Organism: Homo sapiens
Source: DGIdb

Targets (4):
- CDK1 (cyclin dependent kinase 1): TTD
- CDK2 (cyclin dependent kinase 2): TTD
- CDK5 (cyclin dependent kinase 5): TTD
- CDK9 (cyclin dependent kinase 9): TTD
